Gene list: TG(20:1(11Z)/18:4(6Z,9Z,12Z,15Z)/22:1(13Z))
Species: Homo sapiens
Database: Harmonizome dataset HMDB Metabolites of Enzymes
Link: http://www.hmdb.ca/metabolites/HMDB50758
Set type: metabolite
Association: protein-metabolite associations by manual literature curation
Measurement: association by literature curation

Genes (34):
- APOB (apolipoprotein B)
- CETP (cholesteryl ester transfer protein)
- PNLIPRP1 (pancreatic lipase related protein 1)
- P4HB (prolyl 4-hydroxylase subunit beta)
- APOC3 (apolipoprotein C3)
- SLC27A1 (solute carrier family 27 member 1)
- CD36 (CD36 molecule (CD36 blood group))
- MOGAT3 (monoacylglycerol O-acyltransferase 3)
- CES1 (carboxylesterase 1)
- APOE (apolipoprotein E)
- APOA1 (apolipoprotein A1)
- MOGAT2 (monoacylglycerol O-acyltransferase 2)
- LIPG (lipase G, endothelial type)
- CPT1A (carnitine palmitoyltransferase 1A)
- APOA4 (apolipoprotein A4)
- LIPC (lipase C, hepatic type)
- CPT2 (carnitine palmitoyltransferase 2)
- PNLIP (pancreatic lipase)
- LIPF (lipase F, gastric type)
- LPL (lipoprotein lipase)
- DGAT1 (diacylglycerol O-acyltransferase 1)
- PNPLA4 (patatin like domain 4, phospholipase and triacylglycerol lipase)
- PNPLA3 (patatin like domain 3, 1-acylglycerol-3-phosphate O-acyltransferase)
- MOGAT1 (monoacylglycerol O-acyltransferase 1)
- CEL (carboxyl ester lipase)
- PLB1 (phospholipase B1)
- APOA5 (apolipoprotein A5)
- MTTP (microsomal triglyceride transfer protein)
- PNLIPRP2 (pancreatic lipase related protein 2 (gene/pseudogene))
- DGAT2 (diacylglycerol O-acyltransferase 2)
- LIPA (lipase A, lysosomal acid type)
- CPT1B (carnitine palmitoyltransferase 1B)
- MGLL (monoglyceride lipase)
- LIPE (lipase E, hormone sensitive type)
